Organism: Mus musculus
Source: DIANA-TarBase v9 (part 1 of 2)

Targets supported by HITS-CLIP (4551):
Slc9a1, Fxr2, Dhx15, Stat4, Mief1, Spg11, Stambp, Mvb12a, Polg, Dnmt1, C1galt1c1, Kmo, Dusp18, Ptprs, Psmd1, Usp28, Sys1, Prepl, Rps6ka1, Fastkd2, Tmem183a, Tlk1, Lrrfip1, Ndufv1, Aebp2,
Ndufa7, Surf1, Dock2, Casq2, Emp1, Sptlc1, Ctnnd1, Tbcb, Ccdc71, Cds2, Entpd6, Dr1, Oasl1, Crnkl1, Slc37a3, Pdgfd, Tuba8, Timm29, Bmp5, Eme2, Zfp692, Fuca2, Art1, Rnf167, Lbh,
Zmiz1, Khdrbs1, Slc1a2, Nat8f2, Mtln, Tmed9, Fbxw8, Xdh, Prdx2, Tbc1d13, Zfp518a, Wnk1, Specc1, Ubr2, Nup160, Cr1l, Nlrx1, Cdk5r1, Nab2, Mki67, Zfp451, Ndufs3, Thap11, Dtd2, Sec63,
Entpd5, Mdn1, Hipk2, Ddhd2, Plxnc1, Ctsb, Mrpl44, Mbd6, Gk, Sec22a, Coro7, Bicral, Mtrr, Ly75, Zdhhc7, Klhl28, Pggt1b, Prmt6, Ptdss2, Sspn, Traf1, Jpt1, Dpp9, Ttc23, Dars1,
Kif1b, Obscn, Foxp2, Ranbp9, Ppp1r13b, Itch, Lims1, Efr3a, Tpm3, Man2b1, Bmp2k, Ndrg3, Elmo3, Zfp983, Slc61a1, Apex1, Rad21, Alkbh8, Eif5b, Cep76, Pkn1, Magoh, Eomes, Klhl18, Foxk1,
Trappc14, Psmd6, Sptan1, Mertk, Stx17, Zbtb33, Hus1, Pald1, Csf2ra, Rap2b, Sdr9c7, Mtf1, Upf1, Prps1, Amotl2, Crem, Pipox, Prdm10, Mast2, Narf, Brms1l, Ndufs2, Sh3bgrl, Sar1a, Ap5m1,
Wrnip1, Camkk2, Scamp1, 5730455P16Rik, Ttc3, Iqcc, Eif4b, Snta1, Slc16a9, Orc5, Dnmt3a, Ube2d3, Dag1, Psip1, Usp34, Stard8, Kpnb1, Ppp1r13l, Itsn2, Vwf, Ipo4, Wasf2, Pigf, Zbtb1, Uox,
Lime1, Ndfip1, Rasal3, Crtc1, Asb2, Klhl21, Ahcyl2, Pdcd4, Pcbp3, Gramd1c, Tfrc, Slc23a2, Tnfaip1, Rabgap1l, Dynll1, Rab32, Fbxo3, Stat2, Klhdc10, Diaph1, Slc10a1, Ppp1ca, St13, Ccdc127, Vps53,
Strn3, Dpysl2, Hmox1, Tet3, Cd44, Fus, Arfgef1, Bhlhe40, Ahnak, Ccm2, Rusc2, Thoc3, Ubxn7, Rb1, Abat, Bach2, Jade1, Krr1, Dop1a, Mpzl3, Ramp1, Ctdspl2, Ctif, Gys1, Oit3,
Stt3a, Sf1, Usp48, Ppp4r1, Ace, Osbpl8, Fes, Tor1a, Nipbl, Eef1b2, Acot12, Myof, Bahd1, Gm50253, Bckdha, Sqle, Ptdss1, Ugp2, Sri, Micu2, Msrb1, Dcbld1, Prpf4, Ctcf, Fiz1,
Agbl5, Gm20425, Ppp6c, Gnai2, Edc3, Zfp507, Leng8, Stat3, Rps6ka3, Exoc6, Ctdp1, Top2b, Taldo1, Cxcl2, Trmt10a, Rtn3, Cblb, Dnajb9, Litaf, Mfap3, Micos10, Bub1, Lamc1, Abca8a, Sppl3,
Crlf3, F2, Frmd4b, Ccdc69, Cyp4a12a, Uba3, Map3k12, Kmt5c, Seh1l, Hipk3, Yme1l1, Tbc1d1, Ano6, Tnks2, Rad17, Nrdc, Zfp809, Erbb2, Npm1, Rnf2, Gm49368, Cpd, Anxa1, Agps, Gmfb,
Dip2b, Znrf3, Kat6a, Ap2a2, Cabcoco1, Nxt2, Zfp677, Chchd3, Maf, Adgre5, Dennd1b, Inmt, Ptger4, Git2, Actb, Senp3, Pim3, Tiam1, Nudt3, Capn15, Orm1, Igfbp2, Fmnl2, Tex261, Dhx30,
Bcl11b, Zbtb8os, Ssr3, Polr1d, Utp14b, Acap1, G2e3, Uty, Atp5mj, Rasl10b, Themis, Bet1, Ankle2, Gbf1, Phtf2, Jmjd1c, Plcl2, Siae, Mtx2, Pex26, Plin3, Tusc2, Napsa, Gstp1, Mdh1,
Smc4, Dna2, Ctsl, Ero1a, Kdm1a, Gps1, Epas1, Abl2, Sh2b1, Gja1, Laptm4a, Arhgap29, Zfp800, Arhgap21, Mfn1, Etaa1, Rab11a, Nisch, Nol6, Mboat1, Jak1, Nr3c1, Sgk3, Iws1, Psmc2,
Nudcd1, Bach1, Chd8, Nipal3, Pglyrp2, Cox11, Gabpa, Ralgps1, Atp2a2, Fhip2a, Parva, Pax5, Cyp2c70, Aass, Snd1, Rap1a, Sell, Gprc5c, Dgat2, Cnst, Atp6ap1, Tbxas1, Pofut4, Tnip3, Ncapd3,
Mgrn1, Arhgap31, Syde1, Map3k7, Bcor, Rbbp7, Pklr, Miga1, Ubac1, Selenoo, Smc3, Usp37, Hook1, Acvr1b, Tmem26, Rbpms, Fbxo45, Camk2d, Gabpb2, Mff, Pigr, Fubp3, Adam9, Dync1li1, Firrm,
Cyfip1, Sntb2, Glyctk, Chchd2l2, Wfikkn2, Marchf8, Rptor, Zfp62, Pcca, C2cd3, Agl, Ddx10, Klkb1, Arhgap10, Hjv, Msi2, Atp11b, Lias, Ppp1r16b, Mrps2, Ankhd1, Ets1, Cxcr4, Qser1, Edem1,
Zscan22, Atp6v1h, Mtch1, Cdh23, Rhot1, Nufip1, Rabl6, Npat, Adh5, Cyp2c23, Anks4b, Chid1, Bms1, Atl2, Crebbp, Kdm6a, Pqbp1, Helz2, Uqcrfs1, Rnf114, F830016B08Rik, Rab1a, Apex2, Desi2, Abracl,
Tanc2, Ankra2, Mcm7, Nae1, Wdfy1, Chd4, Gdi1, Arfip1, Zmym6, Zfp874b, Cd59a, Usp1, L1cam, Sh3tc1, Inhbe, Arl5b, Stard9, Sesn1, Plod2, Mcm5, Nsl1, Supt16, Lrr1, Adgrf5, Pa2g4,
Pam, Adamts6, Prpf38b, Fam222b, Pnpla6, Iigp1, Ube2f, Tmem185b, Pik3c2a, Lrch1, Wdr76, Sirt7, Igfbp4, Eif3i, Sdhaf2, Peg3, Gnl1, Wdfy3, Zmat2, Spata13, Dhx9, Zyx, Galnt3, Phf5a, Lypd6b,
Vav3, Lrp1, Alms1, Idh1, Dhrs11, Tmem68, Nfx1, Pcgf3, Atm, Zfp90, Dcbld2, Ubap2l, Zmym5, Slc1a1, Uqcrc2, Plekho2, Klk8, Cox4i1, Acsl5, F2rl1, Reck, Hs6st1, Tle5, Brd7, Arid2,
Pdk4, Cep68, Lyn, Pip5k1b, Pdcd6ip, Ncoa2, Ube2s, Hmox2, Gtf3c1, Rab11fip2, Idnk, Luzp1, Acaa2, Zfp772, Gpr146, Rras2, Clpx, Prdx3, Dennd4c, Ece1, Tgm1, Ciz1, Btla, Ilf3, Zfp941,
Rnf38, Pik3cg, Stk4, Ficd, Rnf14, Mcm4, Itgav, Insr, Cystm1, Zfp644, Ubxn4, Ttc13, Mier2, Fah, Tm9sf1, Atf3, Lmo4, Cabin1, Mllt3, Dgka, Ift52, Nckap1l, Sfpq, Satb1, Ubr5,
Bcat2, St3gal5, Rfx7, Vamp3, Zfr, Aunip, Klhl15, Sox6, Uqcc1, Zfp157, Suclg2, Appbp2, Ipo8, Cfl2, Marcks, Acss1, Kbtbd11, Arhgef26, Gnpda1, Polr1b, Aco2, Traf3ip3, Aldh1a1, C9, D17H6S53E,
Metap2, Galt, Nfrkb, Cebpz, Btaf1, Smchd1, Ppan, Gldc, Smc2, Zkscan1, Arhgap15, Psme3ip1, Slfn2, Lpgat1, Ubap2, Dnaja2, Actr3, Ugt2b5, Scai, Magi3, Gcc1, Nfia, Usp8, Ddx3x, Ncoa1,
Irf2, Plau, Myo18a, Daam1, Pcf11, Zfp516, Kank1, Snrk, Sema4b, Tnfrsf23, Dlg1, Ago1, Pde4b, Ppwd1, Umad1, Lbr, Foxred1, Atxn7, Maea, Esrrg, Tcf4, Rsbn1l, Esco1, Gpnmb, Ces2g,
Phldb1, Cops3, Zfx, Zfp770, Klhl24, Rad54l, Mapkapk2, Nop14, Tmem168, Tln1, Zfp273, Vamp4, Caprin1, Ddr1, Cep350, Elmo1, Ralbp1, Tcp11l1, Exoc1, Homez, Alas1, Rlim, Hsd17b12, Aldh6a1, S100a13,
Psd3, Tgoln1, Tanc1, Tcf25, Zfp58, Mfsd11, Map3k13, Ccng2, Zdhhc21, Bmpr1a, Cdc27, Lpar1, Snrpc, Ptgr2, Map2k7, Usp16, Arel1, Fgf1, Vps13c, Tbc1d10b, Mtmr10, Nap1l4, Tex15, Amt, Copa,
Far1, Marchf7, Slco1a1, Abca1, Plekhg6, Jph2, Kdm4a, Tmem11, Psap, Grhl1, Timp4, Hdhd5, Etfa, Lat, P2ry10b, Espl1, St8sia4, AU040320, Gucd1, Rimoc1, Mylk4, Zfp120, Zfyve26, Cps1, Ergic2,
Il6st, Nr2c1, Lpin2, Smim10l1, Prune2, Dnajc19, Arl6ip6, Patl1, Mat2a, Ncaph2, Smarca5, Brca1, Klhl23, Sorbs2, Tob2, Igsf8, Tnfaip2, Ap2a1, H2bc8, Aqp8, Siglec1, Chtf8, Als2, Pank1, Ect2,
Apbb1ip, Cyp7b1, Copb1, Ptafr, Tent4b, Larp1b, Rrm1, Stip1, Tmem109, Tsr1, Igip, Lman2, Cisd1, C9orf72, Ppp1r3c, Btbd7, Wtap, Esyt2, Ikzf4, Cldn12, Serinc5, Cp, Pptc7, Haao, Tor1aip2,
Bmal1, Ctsd, Ppme1, Mcm3, B4galt5, Klhl5, Ssrp1, Mccc1, Dpep1, Rufy2, Usp5, Cdc40, Mms22l, Ptprc, Gcnt1, Zfp831, Ociad1, Tef, Panx1, Otud4, Rnf128, Lsm8, Atxn1, Irak4, Cenpf,
Gatad2b, Esco2, Arhgap35, Zfp709, Cops2, Derl1, Ccr7, Tnf, Wdr35, Slc29a1, Ripor2, Itgb1bp2, Arc, Zfp36, Zup1, Ywhab, Cacybp, Saraf, Atad1, Rc3h1, Tpcn2, Fbxw7, Kcnb1, Acot8, Igtp,
Ankrd50, Fbln2, P2ry1, Eml4, Tdrd3, Agt, Hat1, Tspan3, Zbtb24, Clint1, Itga3, Heatr3, Cct3, Btg1, Mrpl3, Hmmr, Rab7, Psmc3, Coq8b, Mapk9, Ipo9, Rab8a, Dapk3, Peli1, Dhcr7,
Utp20, Pknox1, Ifi206, Apcs, Fzd7, Mad2l2, Ddx54, Tbc1d15, Zranb1, Shisa5, Kmt2c, Ap3s2, Tmem59, Polr3a, Smim30, Aggf1, Egr3, Stim2, Mospd2, Rtp4, Mfsd12, Phf10, Szrd1, Rasa1, Pip4k2a,
Prdm4, Corin, Sash1, Selp, Dnajc21, Arf6, Vsir, Pid1, Sec23ip, Xrcc4, Cd48, Clec2i, Zfp395, Vars1, Myo9a, Rab2a, Rnf111, Orc4, Gspt1, Gga3, Stambpl1, Dnajb14, Brd4, Kctd13, Ankrd28,
Lsm3, Cenpk, Kcnq5, Foxred2, Bcap31, Mfn2, Maip1, Arrdc1, Spart, Gdi2, Gadd45a, Rraga, Sec24b, Sft2d1, Smcr8, Ep400, Shroom4, Egr1, Hacl2, Ptprb, Sft2d2, Dnase1l3, Rasgrp1, G6pc1, Atp6v0b,
Zmat3, Cops7a, Fam117b, Sqstm1, Pgm2l1, Txndc16, Tgm2, Slc35a3, Hnrnpc, Arap2, Dmxl1, Pogz, Ccdc80, Septin9, Cnbp, Slc35b4, Tmem147, Irf3, Mthfd1l, Esyt1, Rgs16, Zfp326, Mindy1, Rnf44, Sbk1,
Ppif, Crlf2, Mtarc1, Psmb2, Larp1, Prps1l3, Rpl32, Nr2c2, Gbp2, Tns3, Slc31a1, Naa50, Mbtd1, Med26, Zfp958, Gsk3b, Zfp775, Cops6, Ldb3, Rsc1a1, Ino80d, Pacsin2, Kctd9, Itih2, Wdr59,
Chd6, Slc40a1, Fbxo8, Acsl4, Med9, Trmt10c, Mier3, Rnf24, Acsl1, Slc4a3, Csde1, Hmgxb3, Fkbp5, Zfp36l1, Ppp1r8, Cs, Tbce, Hinfp, Selenos, Mtrex, Clta, Qars1, Maml1, Map10, Yipf1,
Prkab2, Dennd4a, Psma7, Dipk1a, Nup62, Cbx8, Zmym4, Mrtfb, Tdrd7, Coq3, Arhgap5, Plekhf2, Ctbp1, Lrrc25, Fip1l1, Pias3, Pgp, Mrps6, Rgs10, Ilrun, Arhgap11a, Cflar, Gatad2a, Frrs1, Faap20,
Ca8, Cd164, Zbtb34, Anln, Cldnd1, Cinp, Tsn, Dock4, Nrep, E2f2, Prelid1, Slc12a7, Vta1, Lancl3, Nhp2, 2510039O18Rik, Sub1, Ttll12, Trim26, Tnnt2, Polm, Reep3, Dph6, Gcnt2, Cavin4,
Ctr9, Adprhl1, Mrps18a, Stc1, Amfr, Serpina3k, Csf2rb2, Stab1, Nudt6, Plg, Rps6ka5, Nlrp1b, Cmtm6, Zfp113, Ldlrad3, Mtif2, Fth1, Dipk2a, Kansl1, Gfra1, Gak, Zfp946, Csnk2a2, Col4a1, Chrna2,
Arl8a, Slc19a2, Retreg2, Zfp606, Zfp292, Arrdc4, Psmd3, Gigyf2, Cd53, Psmd2, Clu, Acat1, Lifr, Coxfa4, Lats1, Mdm4, Pold1, Fas, Gzmb, Adnp, Ikzf2, Tsc22d2, Gcat, Kat2b, A1cf,
Gmppb, Scarb2, Zwint, Miga2, Xpo4, Zdhhc17, Sin3a, Cxcl12, Heatr5b, Scaf4, Pmm2, Cbll1, Zfp579, Anapc4, Arhgap45, Mt1, Pmpcb, Igf1, Prox1, Morc2a, Ddx5, Manba, Itgal, Ddx50, Ubxn2b,
Malt1, Zfp592, Epc1, Wdr3, Tfcp2l1, Fv1, Zfp275, Zfp386, Acp5, Zfp799, Txndc11, Macroh2a1, Zfp664, Slc25a4, Hic1, Psmb10, H2-T22, Rpp30, Zfp260, Gramd1b, Elp2, Abhd6, Scml4, Grem2, Sec31b,
Atxn10, Rac2, Ccdc18, Bard1, Lonp2, Ankrd49, Ccdc97, Snrnp70, Acap2, Mapre2, Cdca4, Swap70, Pde4dip, Efna1, Pan3, Ezr, Supt6, Gcsh, Rnf220, Snap23, Mtss1, Cog4, Phka2, Clasp1, Arhgap4,
Spred3, Ppil2, Vldlr, Vps16, Prdm2, Rock2, Laptm5, Pola1, Cdc73, H2ac25, Mafg, Tsku, Fbxl3, Il12rb2, Fam20b, Mtmr3, Simc1, Agfg1, Atad2b, Sh2b3, Usf2, Msl2, Hivep3, Fbxo40, Zik1,
Ccdc126, Rbm41, Ptpn1, Znhit2, Prdm1, Rc3h2, Mtus1, Hikeshi, Il17ra, Ggta1, Slc72a1, Tnrc6a, Gna11, Aox3, Zfp707, Ago2, Dlat, Rabggtb, Blcap, Neo1, Racgap1, Cemip2, Kansl3, Dazap2, Aagab,
Fto, Nol4l, Git1, Prelid3b, Ap1b1, Dhdds, Cdt1, Cfl1, Ncapg, Inpp5a, Ttc39b, Zfp281, Igbp1, Abcf1, Enc1, Myef2, Ing3, Tlk2, Glyr1, Pcnx1, Herpud1, Got1, Pla2g4a, Ubqln2, Ccdc93,
Paics, Herc2, Sod1, Eci2, Stag2, Trim28, Cpeb3, Adnp2, Flvcr2, Bod1l, Stard7, Itk, Stk38, Rnf213, Ugt2b35, Spag9, Msn, Arid4b, Hsdl2, Pkd1, Serbp1, Fkbp9, Elovl5, Gpr171, Gm49510,
Eloc, Hipk1, Wdtc1, Hrg, Huwe1, Zfp532, Fam149b, Polr3f, Ddx17, Hsd17b10, Gfm1, Bin2, Kat2a, Fastkd1, Thada, Ifngr2, Dock10, Cklf, Spry2, Tmem245, Hnrnpul1, Zfp317, Lemd3, Stard4, S2bpcox16,
Kif20a, Slc11a2, Sertad1, Sgo2a, Ttc7b, Tnks, Cand1, Purb, Naa10, Btbd2, Fdx1, Matr3, Ccnf, Capza2, Raph1, Gm42417, Tmem135, Rhobtb1, Ddx20, Cutal, Ecpas, Eed, Zfp991, Plekha2, Map9,
Tkt, Cers2, Knl1, Hapstr1, Psme4, Zfc3h1, Gas6, Prr14l, Arid1a, Dock6, Dhrs9, Nrp2, Pdia6, Vac14, Relch, Prr11, Slf1, Thrb, Pigs, Adgrl1, Blm, Mtch2, Dexi, Gbe1, Pigt,
Alpk3, Yipf4, H2ax, Dhrs4, Usp4, Por, Nsd1, Sms, Zfp382, Lgals8, Prmt1, Setx, Mgarp, Serpina3n, Kpna3, Smim15, Slc25a51, Gba1, Dcp1a, Nktr, Traf6, Ric8a, Gse1, Rps3, Usp40,
Nasp, Hspb2, Ints9, Clk3, Mrps27, Rif1, Ice2, Zfp512b, Copg1, Cx3cr1, Lmf2, Zfp729a, Braf, Srgap3, Vti1b, Dgkd, Msl1, Abhd15, Utp14a, Bdh1, Nicn1, Mon2, Pspc1, Spr, Cpeb4,
Klf9, Hps6, Lxn, Exoc3, Zbtb6, Arhgef2, Clcn5, P2rx7, Ago3, Cdk7, 1810055G02Rik, Arhgap12, Zfp708, Cttnbp2nl, Acin1, Rasa3, Zfp91, Poldip2, Hp, Clk2, Prpf8, Nkiras1, Wbp1l, Pias2, S100a1,
Lnpep, Rab3gap1, Celf1, Atp6v1d, Ttc28, Dmpk, Zdhhc8, Nrbp1, Cfdp1, Lilrb4b, Pofut1, Ascc3, Scd1, Klhl2, Cipc, Cept1, Mef2a, Bbs12, Babam2, Smarcc2, Ado, Sec16a, Fyn, Nr6a1, Nr4a1,
Tubb5, Nt5dc3, Abi2, Zbtb44, Rbbp4, Rnf4, Kif23, Sv2a, Hspa5, Usp31, Map2k3, Cpeb2, Khk, Fh1, Cwc25, Pnpla8, Tomm20, Srp72, Ak2, Kdm5b, Eif4a1, Cluh, Rprd2, Flna, Myo6,
Rap1gds1, Mmp24os1, Ssr4, Med13l, Chtf18, Cd69, Atp8a1, Stxbp5, Actr8, Cst7, Fmnl1, Ythdf3, Hacd2, Stat6, Txk, Cfh, Zfp143, Rheb, Ncapd2, Arid5b, C1qtnf9, Fbxo5, Nipsnap1, Ugt2b1, Ssu72,
Cbl, Atp1a2, Prpf6, Zfp971, Keg1, Tent5c, Tgfbi, Hsd17b4, Usp32, Rasal2, Pisd, Grb10, Sp3, Ifrd2, Pan2, Strn4, Pabpc1, Trim24, Kbtbd2, Mgat1, Arhgap42, Rngtt, Ube2z, Ugt1a7c, Creb1,
Hilpda, Gna12, Rab5if, Cxxc1, Cpsf7, Tusc3, Shank3, Elf4, Nfs1, Zer1, Inhca, Cyp3a11, Ppp4r3a, Zbtb5, Depdc5, Mocs1, Mob1a, Faf1, Elovl3, Eif4g2, Dnm2, Dnajc24, Acadsb, Lrif1, Gpat4,
Yeats4, Samd8, Fnbp4, Limk2, Ppa2, Ephx1, Rapgef2, Pnpla2, Mybpc3, Ube2m, Ifi44, Pde12, Epc2, Tor4a, Cep44, Ap3m1, Cnn3, B4galt7, S1pr1, Ddx39a, Hyls1, Rbl1, Ippk, C1ra, Smarca4,
Ubiad1, Tbc1d9b, Retsat, Zfp458, Zfp322a, Gnas, Uhmk1, Atp2b1, Ogt, Sbno1, Timd2, Cuta, Cnot8, Hyou1, Senp6, Yod1, Akt1, Brd8, Erg, Anxa4, H2-Aa, Zfp280d, Pabir1, Eif2ak3, Cav1,
Taok1, Elp1, Zfand5, Fam98b, Stag1, Dusp4, Srebf2, Rufy3, Satb2, Itpr3, Szt2, Skic3, Plpp2, Nup107, Tlr7, G3bp1, Ash1l, Dhdh, Tmem131, Fam234b, Rab6a, Aopep, Lmbrd1, Klb, Rtcb,
Nsg2, Ro60, Fbxl20, Taf15, Selenoi, Vps45, Syngr2, P2ry10, Tob1, Dab2, Qdpr, Chordc1, Hexa, Armcx2, Ndor1, Dcaf13, Oat, Cript, Pck1, Sdcbp, Acvr1, Aldh7a1, Sars1, Cgas, Basp1,
Tomm70a, Ppargc1b, Snx5, Tagap, Phf3, Xrn1, Prelid2, Abhd14b, Foxo3, Zfp7, Wdr48, Mblac2, Limch1, Vps39, Gtf2b, Bptf, Piga, Mtfr1l, Lysmd4, Cic, Mmp12, Maz, Uhrf2, Qki, Txnrd2,
Ino80, Tada2a, Iqgap1, Rps6kb1, Abcc2, Pkp4, Cnrip1, Trub1, Acly, Nbr1, Cetn3, Kmt2e, Fam199x, Zscan2, Akr1c6, Ccnjl, Sesn2, Ppid, Gnai3, Ap4e1, Pdxp, Cdk16, Lpcat1, Lmbrd2, Rgma,
BC005537, Grpel2, Srpra, Csf1, Cnpy2, Acacb, Rpl22, Scyl1, 3425401B19Rik, Gmeb2, Msantd4, Zfp568, Rac1, Clk1, Zbtb40, Serhl, Opa1, Ndufs4, Sec24a, Fam32a, Mcm3ap, Pkdcc, Nudt7, Ciao3, Fmc1,
Dram2, Pstpip1, Cyp2c29, Rel, Pvr, Sema4g, Zfp407, Atg9a, Nucleolin, Ltbp4, Zfp994, Ep300, B4galt3, Rpl26, Supt5, Rabif, Cdca2, Prep, Vps13a, Blnk, Cul2, Psmd7, Cobll1, Rhbdd1, Ces1d,
Acox1, Zfp995, Perp, Lrrc47, Adam10, Ppp1cb, Elk3, Esam, Slc41a2, C2cd2, Hdlbp, Gas2l3, Il2ra, Slc17a6, Ubn2, Hycc1, Mex3c, Eif4a2, Rpusd3, Vwa5a, Mat2b, Psmd5, Ranbp2, Atr, Tmem8b,
Asxl1, Sptlc2, Pcna, Zfp512, Uap1, Dot1l, Sik1, Hsf2bp, Ccng1, Ube3c, Ttll4, Ppp2cb, Mpdz, Zxdc, Trio, Ddx46, Sh3gl3, Zfp788, Trappc11, Rnf217, Mrpl35, Aldh18a1, Alkbh4, Smad4, Pml,
Prg4, B4galt1, Polr2m, Ptbp3, Map3k5, Asf1a, Map3k8, Zfp68, Emc6, Otud6b, Foxm1, Chd1, Ganc, Xylt2, Zc3h13, Sart1, Adgrl2, Taf9, Slc30a9, Dnase1l1, Slc25a33, Rbm28, Fyb1, Ing4, Lrch3,
Isoc2a, Cap1, Plin2, Abca2, Hcfc1, Ino80b, Ube4b, Psph, Syde2, Siah1a, Nampt, Exoc2, Msmo1, Hk2, Zfp763, Slamf7, Prkcd, Lrrc58, Plin4, Itm2a, Nme1-nme2, Tcf20, Masp2, Rbm47, Rcn1,
Prpf19, Rnf149, Cpsf1, Snrnp200, H2-M3, Mesd, Cndp2, Map2k4, Txnip, Adam1a, Ggact, Vegfa, Tmeff1, Elovl1, Cpped1, Crhr2, Tes, Casc3, Arhgdib, Pfkfb2, Polr3e, Ddi2, Ppip5k1, Il4i1, Dlst,
Kctd5, Fyco1, Coro1b, Agmat, Noazfp, Fcgr1, Dock5, Spin1, Rest, Atad5, Zfp638, Phf12, Yif1b, Pikfyve, Htt, Rpl8, Slc25a26, Hnrnpa2b1, Hjurp, Zfp420, Bbs7, Vcpkmt, Gm52968, Azgp1, Trim41,
Psma6, Piezo2, Gsr, Pi4kb, Ankrd12, Bag1, Atf7ip, Nfkbia, Ttk, Cert1, Dennd11, Spring1, Psmd13, Ccnt2, Sar1b, Rbm18, Prlr, Nup205, Ralb, Arhgap30, Apoa1, Polr1a, Vwa8, Dpysl4, Fermt2,
Gstm1, C8b, Cpt1a, Ankrd13c, Ryr2, Igf2bp2, Dhtkd1, 2210408I21Rik, Ndufs7, Soat1, Pex19, Slc5a3, Kremen1, Pkm, Snx27, Tut7, Kctd12, Ugt2a3, Gfi1, Nrip1, Ssbp2, Ccser2, Xiap, Ogdh, Rffl,
Dmac2l, Ankrd13a, Sparc, Tmem143, Arhgap19, Lims2, Dstyk, Tpd52l2, Cyp4a14, Hspa4, Spcs2, Mtdh, Hsd3b7, Plekha7, Srfbp1, Hmgxb4, Colgalt1, Usp24, Polr1e, Hivep2, U2surp, Ddx60, Slc25a13, Nexn, Paxip1,
Cbr4, Rilp, Myh9, Crebrf, Sephs2, Pten, Bag6, Tbc1d24, H6pd, Rnf115, Atp5f1c, Ube3a, Eprs1, Zfp462, Gnpat, Zbtb38, Nus1, Rnh1, Hnrnpm, Pde4d, Zbtb20, Cyba, Tprn, Acaa1b, Ddx52,
Paqr9, Peak1, Pcyt1a, Sh3rf1, Zfp217, Ubap1, Ric1, Ephb6, Iars2, Chac1, Zfp53, Cdk13, Scd2, Ddx1, Araf, Trib1, Birc6, S1pr2, Trim36, Klf2, Pnn, Tnpo2, Zc3h7a, Ptpre, Tox4,
Plaat3, Dusp7, Vps35, Gba2, Ppp3r1, Psme2b, Tmc6, Mrpl32, Pdcl3, Zfp759, Knop1, Dcaf15, Septin2, Sorbs3, Zcchc14, Sgpl1, Slc31a2, Iffo1, Hc, Zc3h4, Aldh3a2, Ppp6r1, Jam2, Pgap6, Cmas,
Atp11c, Plxnd1, Nav2, Focad, Lpin1, Cecr2, Orc3, Sphk2, Lrrc57, Usp15, Slc30a1, Tbl1xr1, Sema4a, AW554918, Aimp1, Tmem106b, Ids, Wdr90, Cmya5, Aqr, Grk2, Cd93, Myo10, Rsl1d1, Zbtb7a,
Vdac1, Edem3, 1810030O07Rik, Ly9, Cd151, Snrpb, Ccdc141, Mfhas1, Shpk, Atxn1l, Neu1, Zfp276, Zfp97, Setdb1, Cacna2d1, Ube2w, Mtmr12, Ehmt1, Nsun2, 2610021A01Rik, Arf2, Eci1, Ambp, Ubr7, Itgb7,
Apobec2, Eif3c, Iqsec1, Ccl3, Slc26a2, Chp1, Pi4k2a, Ccl22, Gys2, Dcaf11, Mthfd2, Lyar, Ccnl2, Larp4b, Idh3b, Crebzf, Speg, Tsc22d3, Papola, Mlh3, Cep170, Cryz, Ppm1a, Atp13a3, Slf2,
Wls, Ints6, Zfp937, Clcn7, Cpne3, Nfkb2, Cltc, Cbfb, Appl1, Preb, Hpd, Rbl2, Sirpa, Zdhhc9, Plek, N4bp2l2, Rgs5, Spacdr, Snap29, Rbpms2, Cdc50a, Ppip5k2, Ms4a4b, Rtn4ip1, Plk3,
Rpn2, Pde1b, Bpnt2, Pxn, Ptchd1, Plekha1, Rbm6, Rbm39, Trps1, Spry1, Tmem208, Atxn7l3, Tenm3, Alpk2, Mcrip2, Dhx40, Ahctf1, C4bp, Surf4, Paxbp1, Gna13, Epg5, Snx16, Aak1, Tm9sf3,
Stat5b, Pelp1, Rictor, D030056L22Rik, Mef2d, Safb, Nabp1, Hsd17b7, Gjb1, Mfsd6, Senp2, Agpat5, Dmwd, Tox, Itih1, Fdft1, Zfp87, Cep104, Gypc, Mkrn2, Ces2a, Acta2, Erbb3, Kpna4, Flnb,
Abce1, Sh3pxd2b, Ftsj3, Cdk17, Rsbn1, Ugt1a1, Emc3, Crip2, Acadm, Ythdc1, Spred2, Coq4, Hbs1l, Asl, Abcc1, Art4, Ercc6, Zfp622, Nlrc5, Cggbp1, Crip1, Mphosph9, Adcy6, Plekha3, Zfp85,
Hnrnpab, Ifnar1, E130308A19Rik, Tada1, Akap13, Cdc42, Kdm7a, Fbxl18, Pi4ka, Fam135a, Nin, Rreb1, Arf4, Pafah1b1, Arid3b, Cars2, Rev1, Mrpl16, Eif5, Il4ra, Inpp5b, Arfip2, Ints4, Dolpp1, Mix23,
Antxr2, Rybp, Mbp, Rassf2, Copz1, Ccnd1, Sulf2, Synj1, Slc26a1, Dcaf7, Adam17, Tlcd4, Prim1, Icos, Ppm1h, Gm49394, Colq, Ccdc25, Nedd4, Ap1m1, Ar, Zfp268, Gopc, Exoc5, Asah1,
Hcls1, Dgke, Eif3a, Tuba4a, Slc25a19, Fndc3b, Dhx38, Cpsf3, Pgm1, Trp53inp1, Utp18, Pros1, Vti1a, Cct5, Vps26a, Tbcd, Edc4, Gpr157, Jazf1, Ormdl1, Loxl2, Zbtb18, Actr1a, Nufip2, Fermt3

microRNA: mmu-miR-23a-3p
